Organism: Homo sapiens
Source: Enrichr library lncHUB lncRNA Co-Expression
Set type: genes whose expression correlates most with the named gene across public RNA-seq samples
Resource: https://amp.pharm.mssm.edu/lnchub/

Genes (100):
AMER2, MAPK8IP1, ATP6V0E2, NLGN2, B3GAT1, IQCK, PCDHGA7, ATP6V1G2, APBB1, DTNA, BAALC, RAB41, METRN, GPM6A, PCDHGA10, VXN, FEZ1, WBP2, PCDHGC5, CDKL3, RFTN2, IL17D, NKAIN4, PCDHGA9, CERS1,
LHFPL4, CADM4, GPM6B, GRIK4, PPP1R3F, CDH20, PCDHGB1, GDI1, SCHIP1, PCDHGC4, PCBP4, SNN, PCDHGB5, PEA15, PCDHGB7, NDRG2, TCEAL2, PCDHGB6, PCDHGA3, ACYP2, PCDHGA2, PCDHGA5, PHYHIPL, POU6F1, WASF3,
ALDOC, ADCY2, SHISA4, PCDHGB3, GNAO1, PURG, FMN2, DCLK2, CLIP3, HEPACAM, PDZD4, HSD11B1L, NIM1K, THRA, APBA2, FAM181B, MTSS2, HEPN1, PCDHGA4, MIR9-1HG, CACNG7, PCDHGB2, PCDHGA11, NCAM1, PCDHGA8,
SYT11, COA5, GABARAPL2, ATAT1, RND2, DNER, ENHO, REEP2, FBXO44, TSC22D4, PPP2R2B, PCDHGA6, KCNJ10, SMIM45, KYAT1, DCAKD, PCDHGB4, PCDHGA12, FXYD6, CTNND2, PCDHGA1, SERP2, PLEKHB1, APC2, TTYH1

Set: VPS13B-DT
